Organism: Homo sapiens
Source: Harmonizome dataset InterPro Predicted Protein Domain Annotations
Set type: protein domain
Association: protein-protein domain associations by sequence similarity to domain signatures
Measurement: association by computational motif search

Genes (7):
PIP4K2B, PIP5K1C, PIP5K1A, PIP5KL1, PIP4K2A, PIP4K2C, PIP5K1B

Gene list: Phosphatidylinositol-4-phosphate 5-kinase
Link: https://www.ebi.ac.uk/interpro/entry/IPR023610
